Organism: Homo sapiens
Source: Harmonizome dataset CTD Gene-Disease Associations (part 1 of 3)
Set type: disease
Association: gene-disease associations by manual literature curation
Measurement: association by literature curation

Genes (8036):
SLC29A3 CYP1A2 ADAMTSL2 LEPR PPARA NR1I3 NR1I2 PEPD ATG5 TRIM37 CYP1A1 TNF CAT CYP2B6 CASP3 CYP3A4 BCL2 NQO1 ALDH1A1 IL1B IL6 GSR UGT1A1 ABCC3 PCNA
IGF1 CYP2E1 GSTM1 HMOX1 CCL2 EGR1 CCND1 POR JUN GSTP1 ESR1 BAX EPHX1 FOS PPARG ABCB1 GADD45A GSTM3 ABCC2 CD36 AR GSTM2 ACOX1 NR3C1 APOA4
IFNG PDK4 AHR CYP7A1 CYP3A5 CDKN1A GSTA2 IGFBP1 CPT1A ABCC4 CYP4A11 TTR SREBF1 SCD MYC CYP17A1 CASP9 EHHADH UGT2B17 GPT ME1 LPL CYP1B1 GADD45B TP53
DDIT3 SOD1 PTGS2 NFKB1 MAPK1 S100A8 EGFR NOS2 KRT8 SOD2 TGFB1 FASN ALB FABP1 MAPK3 ALAS1 CDK2 CDK1 CCNB1 GCLC VCAM1 FAS LEP IL10 AKT1
HMGCR GSTA1 EPHX2 HAL FABP4 PCK1 NFE2L2 CCNA2 GPAM ICAM1 UGT1A6 GPX2 MKI67 CEBPB ATF3 G6PC1 IGFBP3 CTNNB1 MDM2 ACOT1 RELA ACSL1 ANGPTL4 SPP1 GPX1
HSPA5 AKR7A3 SERPINE1 BCL2L1 ECH1 FN1 GSTM4 PEX11A SLC10A1 CES2 SLC27A2 CYP7B1 HSP90AA1 ABCG2 GHR ABCC1 IL4 GSTT1 HMGCS2 GLUL ID2 CCNE1 IL1A CD14 CXCL8
SLC3A2 HSD17B4 NFKBIA STAR DUSP1 APP PPARD VEGFA HSPA1A CASP8 LY6D IGFBP2 ABCB4 TPM1 CEBPA PPARGC1A FDFT1 CITED2 FABP2 CCNG1 COL1A1 TNFSF10 HSPB1 VIM SDS
SLC6A6 LCN2 ACAA2 SLC22A7 CYP2C8 FMO1 HMGCS1 PRLR GSTA4 FADS2 HSPA8 CXCL1 STMN1 ADIPOQ ODC1 HMGB2 SULT1A1 SLC2A2 HIF1A PSAT1 CASP7 NR1H3 NUPR1 COL1A2 XDH
DIO1 ASNS IL2 RRM2 ABCG5 SRXN1 CYCS CYP4B1 TSC22D1 FGF1 CPT1B OAT HNF4A NR1D1 TOP2A CREM STAT3 KRT18 ALDOA ACACB ACACA MAPK8 ABCB11 CXCL10 MSMO1
ABCC6 LIPC E2F1 SLC40A1 CYP19A1 ACADM HGF BTG2 VNN1 XIAP CBR1 UGDH HSD17B2 PLTP TIMP1 RGS16 JUNB THRSP CYP8B1 PARP1 INSIG1 SLC20A1 RAD51 TGFB2 BMAL1
CTSL CDK4 CDC20 CTSD ELOVL6 INHBE THRB ANXA5 CXCL12 IGFALS GADD45G LOX NR0B2 TKT S100A9 ACOT2 GSK3B NOS3 CCND2 THRA EGF FGF21 CCNB2 ACTB CYP2C9
HSPH1 CISH INHBA AFP CYP11A1 NRG1 TXNRD1 HSPD1 HSPA1B UCP2 CDH1 ENTPD5 SLCO2A1 GSTA5 GJA1 ACOT4 CYP3A7 TSHB CLU LBP MAPK14 SQLE G0S2 MPO CRAT
HPRT1 PLSCR1 HDC PRDX6 CFLAR GPD2 TUBB IRS1 CCN2 GGT1 GOT1 ASS1 TGFBR2 DBP SCARB1 ECI1 KIF20A APOE CYP26A1 LPIN1 ABCA1 CDKN1B PDIA3 HSP90B1 NDRG1
CIDEA PRKCA BHMT GSTA3 IL1R1 GSTT2 SOCS2 IRF1 CA3 NOCT MMP9 CCL3 PRDX1 PKLR TRIB3 CROT CDC34 CYP2C18 JUND CHEK1 ATF4 CHKA TXNIP FDPS CCL5
GAPDH APOA1 CALR GPX4 ARG1 SRD5A1 LDHA IDI1 ADIPOR2 FABP7 SPC25 ACSL5 SULT1E1 BAK1 CA2 DECR1 SLC16A1 SRM SQSTM1 FKBP5 ALPL SOCS3 TNFRSF1A HADHA TFRC
ESR2 ANXA2 ALDH2 PLA2G12A NR1H4 RORA AGT ADH4 DUSP6 MGST3 RPSA BIRC5 ORM1 ACO1 NREP RB1 LCAT MGMT GCLM IER3 IFRD1 NOX4 DNAJB9 SLC38A2 COL18A1
EDN1 GDF15 MMP2 RGN MAP2K6 USP18 TXNL1 MX2 UGT1A9 GSS HSD11B1 STAT1 HSPE1 EPCAM CPT2 BNIP3 GPX3 FABP5 PIM1 PCTP FBP1 BRCA1 AURKB CYB5A FASLG
EIF4EBP1 HRAS ACTA2 CCNE2 MCL1 FADS1 SRC DGAT1 KRT23 CASP12 RXRG GCK CP APEX1 ARNT TAT ENC1 BMP4 CREB1 CASP1 HAO2 PDE4B TXN AGXT SUCLG1
PTPRF MAP2K2 CTSB PLIN2 RSAD2 PON1 NFIL3 CLDN1 DNMT1 CCN1 TMSB10 ACADL PHGDH LSS ITPR1 SERPINA3 ELOVL3 LGALS3 CAV1 UBE2C DHCR7 HTATIP2 PAPSS2 RXRA UGT2A3
PTP4A1 BIRC3 GLS2 SLC25A20 AURKA GFRA1 JAK1 CYP51A1 CXCL2 IL1RN A2M NEDD9 INMT PNRC1 DNAJA1 OSGIN1 TNFRSF12A DNAJB1 PTGS1 ZBTB16 F2R PSMB5 LIFR VLDLR TAGLN
CFB BCL6 APAF1 TUBA4A NCF1 CRP PF4 ATF5 ACAA1 SLC22A5 PLK1 TSPO SGK1 ID3 SLCO2B1 MAT2A UBD ENO1 TFF1 CHUK EGLN3 SULT2A1 AKT2 NAT8 ACADS
POU2F1 HSPA4L CTPS1 AHCY PAICS EGR2 PRDX2 BCL2L11 KLF6 TJP1 ID1 PLA1A HADHB HBB PDGFA RAB3D TLR4 PC MT2A FOXA2 APCS PIK3R3 NR1H2 OCLN KDR
ABCD3 GLDC SLC13A3 MGST1 INCENP GSTO1 AGTR1 DNMT3A FGA DDIT4 TIMM10B COL3A1 BDNF MMP3 GNMT MAD2L1 FOSL1 SLC7A5 SAA2 PTPRD NHERF1 NAP1L1 PGK1 PHLDA1 INSR
PLD1 FABP3 RRM1 NFKB2 RHOB C8B HACL1 GCH1 HSD11B2 MET ERP29 ACOX2 SLC25A25 SAA3P CSRP3 SLC2A1 CRYAB DDC CREG1 SLC13A2 PGD CDCA8 S100A11 CENPE RNASE4
CYBA CDKN3 XBP1 PAQR9 TGFB3 HSDL2 ABCG8 TUBB6 NFIB FKBP11 TLR2 C1S PDIA6 CD9 G6PD NR4A1 KEAP1 CYP2C19 CKB MT1A CBS RAF1 BHLHE40 CDO1 BLVRB
ACAT1 ALCAM LHB SPARC ABCG1 GAS6 SLC25A30 NEK2 AKR1A1 PTK2B MASP1 TF SLC2A5 IL1R2 KYNU GPLD1 OTC PSMC3 HBEGF SESN2 MTHFD2 ACSL3 PSMB1 CES3 HHEX
PPP1R15A HSPA9 NRP1 NAMPT MAPK9 NUSAP1 KITLG PVR MTTP ATP2A2 PIR RBP4 EIF2AK3 SLC22A1 TNFAIP3 NT5DC2 ALDH1B1 ACADVL SLC39A8 DBI SLC5A5 FOXA3 SCD5 GLRX SHMT1
PSMA5 GPAT3 RETSAT MCM5 FTCD CRYL1 UBC CHAC1 HSD3B1 MFGE8 DIO3 WSB1 FOXQ1 SLCO1B3 MMP13 THBS1 CDKN2B MRAP SDC4 EFNA1 ALAS2 MXD1 SERPINA7 SLC1A4 PSMD1
UGCG WEE1 CTH ALDH3A2 ARRDC3 SERPINA1 TYMS TGFA SNX10 GULOP RCAN2 S100A10 SLC27A1 BAD APOB KLF9 ACLY ATP1A1 RBL1 HERPUD1 SP1 PRMT1 SLC6A13 ZDHHC2 HSD3B2
CAPN2 TNFAIP2 RPS19 APOA5 ITIH4 RARB PLCG1 CDCA3 IGF2 BID CCND3 RIPK2 SERPINA6 ASL ATP2B2 SDC2 IGF1R ACSL4 ORM2 PRSS8 TIMP2 PIK3R1 KLF13 MGP PGR
LRAT DSP CPS1 LGALS1 GCNT2 MKNK2 PSMB8 NUF2 TNFRSF19 PPP3CA ZWINT ACTA1 RBP1 PER2 GJB1 KLF10 FSHB TNFRSF10B MAOA MAP2K1 OGG1 RUNX2 MCM4 PMP22 SMPD3
HNF1A RBL2 CDH2 HSP90AB1 PDK1 SCNN1A PDCD4 PSMB4 FMO5 CDKN1C HIGD1A KIF22 ENPEP MBL2 BRCA2 ECI2 SNCA GATA4 GBP2 GFAP PSMA7 RAB30 PSMC5 INSIG2 AVPR1A
CXCL9 IKBKB CD74 GRB14 IL1RAP CS F3 ADH1A NFIX TK1 CASP4 H2AX SLC16A2 CTSS IFIT1 PROC TPI1 AQP3 CYBB SLC23A2 SPON1 PGRMC1 RND1 NOL3 JAK2
DGAT2 ALAD EIF4A2 FAH OAF ANXA3 NR2F2 MAP2K3 TNC NUCLEOLIN UNG CTSC MAPT THNSL2 TENM3 UGT1A3 FTH1 TGM2 FOXO3 HSF1 TXN2 AK4 PNPLA2 C9 PSMD4
NUDT7 RAN EMP1 UHRF1 COL6A3 SLC4A4 IHH AHSG TDO2 SULT1B1 SELENBP1 LDLR FGB P2RX4 SMAD2 BAAT ARHGEF7 IKBKG TUBA1A MME SORT1 BTG1 HES1 SLC1A2 CREBBP
DMGDH GPD1 PRL SELENOP AKR1B10 MMD SULT1C2 MEOX2 CDK6 IFIT3 LEF1 HSPA4 GPNMB PLPP3 CASP2 ABTB2 HMGN1 CHEK2 CAVIN3 RAPGEF4 EZR TGFBI IRS2 GATA3 MAFB
DUSP4 PSMA1 SHCBP1 SLC16A6 ASF1B MCM2 GNE MAFF CALM1 ITIH2 HPGD MCM6 CDKN2A PSMB3 CKAP2 ST6GAL1 TMEM97 IL12B HADH PRKCE ZEB2 ST3GAL1 CSF2 MCM7 IRF7
CAMK2A MARCKS TIMP3 CPN1 DACT2 AKAP9 CRIP2 ADAM11 IL18 PLAT PSMA2 NRAS SERPING1 IMPACT PRODH2 PTTG1 KLF2 PRC1 DHRS3 AOX1 SERINC2 NMT2 PCP4L1 SLC2A3 DCT
HSD17B6 ATP5F1B PSMB9 PPARGC1B ACAT2 PON2 MVD FKBP4 FLT1 ACO2 F10 CCNF PAX8 IKBKE PASK CLTB SLC22A8 CSAD CCT3 TUBB2A MGLL ACHE RNF125 COX6B2 SLC25A4
NFIA SLC22A6 RRAS2 MOGAT1 TEF ACP3 SLC7A11 UQCR11 CA8 UCP3 C3 RELB KIF2C DHFR KCNN2 ASPA PDLIM1 CDC25B TANK PPP1R3B NEDD4L S1PR1 CD44 IGFBP5 S100A6
CENPF MIF SLC38A4 MID1IP1 SPC24 HDAC1 NEFH ENPP2 ATP6V1A ENPP1 LY6E UCP1 DDAH1 ABHD1 ENO3 C1QBP RRAS FGL1 PPM1A ERCC1 FOXO1 SLC34A2 IVNS1ABP DNMT3B MAT1A
CYB5R3 BIK CFI DYNLL1 JUP ITIH3 FMO2 PLG PRKD3 SLC19A2 KLKB1 PPP1R3C ECT2 NIPAL2 NAT8B MMP1 FBXO30 SCPEP1 NNMT CIRBP LDHB CD40 PLAU GRB10 P4HA1
ELF3 CDC25C CASP6 NDRG2 DNAJC3 SLC1A5 DIO2 MAOB PKM RARRES1 MFAP4 PTEN RBBP8 PRKCB F2 ZNF354A DAPK1 P4HB COQ8A RBBP4 AKR1D1 TBX3 TGIF1 NOTCH1 ITGB1
TNFRSF11B NPAS2 MAN2B1 CES1 ERN1 NCF2 RHOU GYS2 PSMC6 GZMA DDX17 PCSK9 EEF1G LMCD1 TFF3 RARA SLC25A47 SLC29A1 PER1 ADM E2F8 LYSMD2 ITGB2 DCN DNAJB4
GAP43 DPP4 EPHA2 CD63 FBXO5 MYH10 TUBA1C ARPP19 ACSM3 LRG1 CYP2F1 TNNC1 KRAS ADRB2 TYMP AGER FOXM1 AQP1 FST DHRS4 GNAS SIRT1 SFN PTMS F5
VEGFB AASS COMT MTOR TMED3 ADRA1B ATM BMP2 CHPT1 IL6R TIMELESS NAB2 GM2A GH1 ATR CFL1 LYZ PMVK KCNH2 ALDH1L1 DMBT1 IVD GDPD5 PXMP4 CLPX
PSEN1 ASGR2 TOR1B TUBB3 GSTZ1 HSD17B7 MVP UGT2B10 TRIM24 TM4SF4 HEBP2 C6 STIP1 ANXA4 CYP2D6 CCL7 ANXA1 FSTL1 APLN TAGLN2 SIK2 PRNP SMAD7 ADSS1 CDR2
HYAL1 SLC48A1 RELN ACTC1 MGST2 RFC3 GMNN IFNGR1 KNTC1 DBT PIGR CYP39A1 CTNNA1 ESD RAMP2 STAT2 AIFM1 NCOA1 GLUD1 GSN NFKBIB KLF5 ISYNA1 CEL CD8A
CEP55 VTN GBE1 N4BP2L1 PTPN3 GMFB PSMA6 CHCHD6 KIF4A DNASE1 ECHS1 CEBPD CDC6 AXIN2 SPON2 GAS1 HAMP IGFBP4 TMPO ATF6 GSTM5 ALDOC MCM10 FUBP1 ACBD3
CMPK2 ANXA7 DHRS7 ARRDC2 PZP IL13 HSPA2 PRTN3 ICA1 ARG2 B2M CDCA5 NR1D2 CEACAM1 IL5 PLA2G4A BCL2A1 IL33R PDGFC PKP2 PPM1B ETFDH FHL2 IDH2 H3-3B
IER5 CSRP2 IFIT2 GINS2 SMC2 IL17A AKR1C3 ALDH1A2 EIF2S1 MYLK SAT1 PPL ATP2A1 H1-0 POLD1 BLNK SMAD3 ZFP36 WNT4 VCL PLAUR HNF4G ERBB2 CELA2A PPM1K
NCOA2 GRN SLC30A1 SERPINH1 BBC3 YWHAG TNFRSF21 LGALS3BP USP2 GTF2H5 TCF7 RCN2 TUBB4B DUSP16 PPAT BUB1 ABHD2 ERCC6L IMPDH2 GUSB IL17RB POU5F1 CKM MBP PRKAA1
CX3CL1 CDKN2C LTF FOXP1 TMPRSS2 MMP14 TAP1 CCNA1 APOC3 RNF170 UGT2B7 CAMKK2 PLA2G6 HFE HNRNPA1 CBX5 FBP2 HSD17B11 PLAAT3 DDR1 DLC1 C2CD2 FBXO21 MACROD1 ARHGAP26
CLOCK HAO1 NFKBIZ PROCR RAD51AP1 ASPM IER2 ATP1B1 SEC61A1 UNC5B AK3 MAP2K5 FIGNL1 ST13 CD4 SOAT1 ZFAND2A KPNA2 MAF IGF2R SMAD1 ACTG2 POLA1 CSRP1 PSMD11
ARHGAP5 LACTB2 ADA DEXI SLC66A2 INHBC UGT2B28 COL6A2 GNA13 ABHD4 FADS3 STEAP4 RPS3A E2F3 CADM1 PTH1R PSMA4 SLC6A9 CYP4A22 DHCR24 FCGR2B PKIB PMM1 MLEC PTPRN
GIPC2 PTCH1 GNAI2 CXCL5 PCSK6 AQP7 CH25H MAP3K7 CMBL UQCRC1 ACTG1 CYP27A1 ASAH1 TGM1 SERPINF1 BACE1 GNAI1 HSPB8 PTGDS CKAP4 GRK5 STBD1 TOR3A PDIA4 GAMT
IL33 SLC39A14 FGFR4 INHBB HTRA1 CYP24A1 EDNRB SGMS1 DNAJA2 LIPG SLC19A1 PFKFB3 SBSPON UBA5 PAH PTMA TRIP13 MMP11 CAPNS1 KLF4 GAD1 RAD50 PDGFRB DCK MRAS
CHAF1A SERPINE2 CXCL14 IL2RA TSC22D3 NTF3 SPHK1 ADAMTS1 ABHD5 SPINK1 MAPRE1 THY1 NSFL1C SLC35B1 TPM4 PML MYBL2 ISOC1 PI4K2B SAA4 OBP2A KYAT1 CHORDC1 AREG LRP1
RTN4 SCP2 TPM3 ABCC5 ARHGEF3 COX6B1 RBMS1 NGEF LPIN2 PSMD12 PRKACB BDH1 LOXL1 ADH7 UGT1A8 ZBTB20 FOSL2 CSF1R PFKP MAP3K8 PGAM1 COX4I1 TMBIM1 CMTM6 USPL1
UPP2 PEX19 MYH14 CDS2 CXCR4 NPPA PCSK5 PHYH EIF4A1 CPEB2 SOS1 AADAT APOC2 HMGCL ADHFE1 ESM1 SLC41A2 DPYD FAM114A1 CENPA COL4A1 MAFK PYGL ANPEP REL
TTK HSD3B7 PTPRS PLEKHA5 SYT12 PTK2 EEF2 MAP1LC3B SGK2 ACOT7 CCL4 EGR3 WNT5A LAMC2 EXO1 MYH6 YWHAB OLFML3 SLC37A4 RPS6KA1 KIF20B ASPH PSMC2 NSDHL MCM3
CLEC4F THRAP3 TEX261 PSMB7 APOM LIMA1 RIDA ENPP3 SACS RPL17 C1QB F7 PSMD14 FXN KMO PLEKHB1 MEG3 TSPAN4 VDAC1 PTGIS IGFBP7 SLC7A2 FGFR1 CD38 NPM1
MT-CO1 ZEB1 SDC1 NPPB SIAH2 TSKU GRINA KCNK1 ATP5F1E RHOQ PMAIP1 FOSB MAP3K5 NT5E PROM1 CLYBL ETNPPL PPP2R1B ALDH8A1 WNT3A FAM110C HSD17B1 PDXK MYO1B PFN2
RPL3 ATP5PD STX3 KNSTRN PSMC1 ALOX5AP GATA6 KRT19 MYH7 FKBP1A GNB1 ITGA6 ALDH6A1 ISG15 MAPK4 GNA14 CELF1 ITGAM LIN7A IREB2 CACYBP SGO1 SLC16A10 BMF CLDN2
RPS6KB1 CFD HEXB ACP5 PLEKHH1 CHDH OASL TLE2 SLC11A2 TH SHH ADORA1 NKAIN1 SPATA2L CCNG2 TFAP2A IFIH1 SLC10A2 SFXN1 FDX1 PON3 ERRFI1 CAPRIN1 MSH6 ETHE1
PDP2 PTPN21 SERPINA10 MCAM CYP27B1 VWF AQP9 CBR3 HMMR SLC2A4 DSC2 CAMK2N1 HSPB6 ST3GAL5 ITPR3 CYP26B1 CDT1 ELN NCAPG EFNB2 ANGPT1 SAA1 SLC17A2 TMEM33 MYBPH
SAR1B SRR CD86 MYL9 GCGR TOMM40 CYP2R1 FXYD1 SLC28A2 SLC23A1 COX7A1 PTPRJ AGL ELOVL1 EPAS1 EBP TNFSF9 GRIN2C RPS6 GABRB2 KRT14 POLG MAP4K4 TSHR GPT2
INS NDUFS1 SPSB1 VDR APOC4 ARHGEF9 COL2A1 LMNB1 PRKCZ SULT2B1 TNFRSF8 GPX7 CFH LIF TFPI2 DUSP10 ZMAT3 OLFML1 FNDC5 CYP2U1 PLIN5 QSOX1 CCNC EIF1 IRAK2
IFITM3 ARHGDIB ACSL6 CD83 MAP3K1 PCK2 CNR1 ITGA2 ZFP36L1 TPX2 APOA2 PPP2CA FMO3 ATF2 TNFRSF1B XRCC1 SLC25A33 CTSE IFNB1 HK2 F11 PXMP2 PSMD8 MAP3K12 OMD
MMP7 FBXO9 LBR CCN4 HIBCH COX8A UGT2A1 RAD18 STOM HNMT SERINC3 SHMT2 KAT2B DBN1 CDK5 ATP5MC1 GRIN1 GABRA1 BCL3 TFPI TSPAN13 KDSR APBB1 GDE1 UNC13B
TTC39A ADAMTS2 MAGEE1 ABHD17A C4B PSMB10 ANKRD12 MAP3K6 LSP1 NR5A2 MUC1 SLPI GSTK1 SERPINB1 PDE2A NOP58 BTF3 XPO1 TP53INP1 ASGR1 TSHZ1 RPL32 XRCC5 RPL6 SORD
XPA SREBF2 RASD1 NBN COL12A1 HYOU1 BSG NME2 EPO AHCTF1 CUX2 DTNB DPYS PEX13 EFNA5 CPEB4 AUH NUP153 TRAF3 ZAP70 ZWILCH GNL3 CRYM ATG7 DECR2
GRIN2A PPP1R1B PHLDA3 LIG1 POLE2 RCAN1 PFKL TRAF6 SORL1 C8G KLRG1 APOF ACSM5 A1BG FAM171A1 ACER3 KRT10 MDH1 RAC1 MEX3B CA5A ENHO TGFBR1 SULT1D1P PSMD13
PPA2 DYNLL2 PRKACA WNT2B BAMBI ANG SLC39A11 CCT2 PDLIM7 TMEM98 IRF9 GOT2 CALCA FHL1 HMGB1 PSMB2 VCP SELENOW TPD52 RHBG REEP6 SARDH SLC12A3 ARHGAP18 ETS2
DUT MMP12 GPAT4 PANX2 TLE5 FZD6 SLC43A1 FABP6 AMPH APOBEC1 TMEM43 BAG3 UCHL1 MSH2 NR4A2 RASSF1 CD24 PPIF HSD17B10 KIF15 E2F2 RASL11B SSR3 GNA12 NGF
CD151 SLC67A1 FAM107B TNFRSF11A SYP HELLS CYP2A6 RGS5 CTSH FHIT CCN5 P2RY2 ASB7 UBR2 NPDC1 LGALS4 PLSCR4 CHTF18 NEBL ETS1 CD40LG SLC25A37 COX6A2 PLAA GLB1
TCN2 RABGAP1L DDT PTPRG KIFC2 SERPINA4 SUCNR1 ADAT2 IL15RA RDH5 SLC8B1 LAMB3 BTG3 CD59 TCF19 TRAF2 AVP PROS1 CSTB NRF1 CFTR ANP32E APRT CRELD2 DAXX
UGP2 CGREF1 SEPHS2 ELOVL2 EFNB1 MT1G NR2F1 TNS1 GRB2 SLC14A2 TCEA3 RHBDF2 TMED10 CTPS2 LGALS9 JCHAIN DSG2 KIF23 SERPINB2 FGG PRKCD CTSK MYCN FGF7 RXRB
EIF5 LTA FAT1 CDCA2 SPAG5 PRKAA2 FBLN1 PCSK4 FANCA USP14 BBOX1 ATP5IF1 NABP1 ACOT12 KLF15 FASTKD2 TMEM163 SLC17A1 RGS4 SST PBK AP1S2 MXD3 DNAJB5 PBX2
LZTFL1 DNAJC2 COX7A2 IRF2 ROCK1 ITGB5 SFRP2 PRIM1 SDF2L1 CLK1 TFDP1 POLB ELOVL5 DIABLO PLK2 EMP2 RPL31 COTL1 TCF4 LITAF NCOR1 SLC1A3 PAM DFFA UBE2I
NUCB2 CCL20 SELE REN PDK3 PLCD1 TRAIP SYNPO DAB1 NUP210 KRT4 NEK4 CYP46A1 GMDS WDR26 GMPPB PIPOX PDIA5 EIF2A MBD2 COL27A1 LHX8 PRUNE1 MPP1 LILRB3
PNLIPRP1 CD80 PSMB6 IFI44 ALDH18A1 ETFA TMT1A TGFBR3 GDF10 LPAR1 MALAT1 OSMR UBE2T FBXO32 STS ADORA2A ALOX5 UGT1A7 CKS1B MAPKAPK2 PSAP AGRN NET1 CSNK2A1 SFTPB
DDIT4L TALDO1 C1QA NME1 GTF2H1 VAV2 CHCHD10 MYBBP1A LRPAP1 TBK1 TRIM28 FGF12 REEP5 MAP3K4 CLCF1 CRYAA BMP5 MAGED2 SERPINF2 COQ10B NDUFS5 SRPRA HAT1 ILDR2 SERPINA9
NEUROG1 RGS2 CHKB KLF1 REC8 IMPDH1 NRBP2 NRG4 CELA1 PPTC7 LRRC59 RNPS1 MTMR7 CNMD ARC WWOX GCHFR LY96 FZD7 EIF3B PER3 VEGFD NFIC NAT1 SOX9
FYN TOP1 ITGA8 SKA1 TUBA8 ME3 COL5A3 VIPR1 ACAD9 POLR1B GNAT1 AIFM2 KCNB1 NDUFS8 ABHD14B HIPK2 TACC3 LIPE CD47 ID4 B3GNT9 ADRB3 BASP1 CDCA7 PBX1
H2BC21 LASP1 MT-CO2 SLC25A29 TMEM184C SPSB4 PHKA2 SCN4B RPS24 BAIAP2L1 LMNA CHN2 PSMA3 DDX6 ITPKA PMS1 TFR2 FGD4 CARD10 DEFB1 SLC9A3 INSC SLC25A19 SORBS1 ACTN1
NRP2 CAV2 HRK SLC39A10 TTC3 CAD DLAT IFNA1 HSPA1L APOD HMOX2 AMPD3 SMAD4 CDC25A DUSP5 CCL11 HAVCR1 AZIN1 MAPKAPK3 ENTPD2 ARHGEF2 CHAF1B CDC14B NRGN CENPN
CAP2 BCAT1 SLC20A2 PRKAB2 UPB1 TENT5A TUFM ARHGDIA RBPMS TFF2 SRGN MLYCD HSPB2 PIK3C2G CELSR3 NFX1 RRP1B COPZ2 LILRB4 EPB41 GRHL1 GNPDA1 SLC2A8 EIF4H ABAT
PHLDA2 ALDOB BOK WFDC2 ENDOG EIF4G1 PRODH GDA ILK MARCO COQ4 BDH2 ENDOD1 CTNND1 EIF3C NDUFA5 APOOL UCK2 KLF12 STXBP1 BIRC2 TRIB1 VASP HP FGFR3
IDH1 NTN4 PCBP4 SLC25A22 SPHK2 SOX13 NETO2 RPS18 COX5A SIRPA RHOC CNN3 PPP1R10 RPL13 PTN F8 BGN FTL S100A13 SLC27A5 RAB8B POLE GALM CSNK2B HMGN3
GPR137B AACS GJA4 COX7B YAP1 SPDL1 EPOR PLS3 TPO SLC39A4 TXNRD2 ITGAV PDE5A EZH2 MYD88 SOD3 SLC66A3 ABCB9 KLF3 PGM2 HJV NKTR ARPP21 ECHDC1 C1QTNF4
POLG2 MAGT1 MFSD11 SMYD5 HSPB9 G3BP2 IFI27L1 LRRCC1 CDKL2 STAC3 AKR1C1 ALDH3A1 NR3C2 CADPS2 CARHSP1 COX6C COX6A1 SLC6A12 DLL1 RABGGTB PGM3 CSTF3 MYL1 FNDC3B S100A1
TAF1D IRF3 MAG ARAF MAP3K14 FEN1 AQP4 SDHA YWHAZ MB TMSB4X BCL2L2 ATP8B1 FOXA1 SIK1 BCAR1 LAMA3 ENO2 RET POMC AKAP12 FUS CALD1 UFD1 KCTD12
ITSN1 SMAD6 CPQ AGPAT3 MYL2 PLXNA2 TRPV2 CABLES1 ADAMTS5 HLF GSPT1 RRBP1 PHIP ABLIM3 PLBD1 MAN1A1 GABRP MPP7 LONRF3 PDE7B TPST1 PRPSAP1 PLA2G7 BRAF NES
RACGAP1 CLDN4 CAPN1 NPY KIFC1 OGT CCL22 MELK BACH1 ESRRA SOX17 PTPMT1 RESP18 PTTG1IP SEC22B AMDHD2 DERL3 GUCY2C ATP6V1F SIX5 USP4 ATP5F1A AEN UBA52 SLC4A2
ACADSB UBE2D2 MEST RIGI DDX21 GAA NRTN SQOR ALDH4A1 ESCO2 MAP1B MTUS1 ACKR3 TST NCAPH PLK4 RBM3 IDH3A BCL2L13 BAG4 FZD8 BMP2K CPLX1 ARSB NR2C1
GFOD1 SEC23B BTC RRAGC ARL5A DEPTOR PLEKHA1 TAPBP YPEL1 FGF2 SELP NFYB DACT1 RPA1 APOH CAVIN2 NOP56 GGH PFKFB1 LTBR SMO UBE2N PRKAB1 SYNJ2 GAS5
SMARCA2 TSPAN8 PPP2R2A SFRP1 GTSE1 NPR3 BMP7 PSMC4 SLC22A2 NEFL MRPL15 AP3S1 HECTD2 NEU2 NRBF2 MRPL50 ACOT8 ADIPOR1 SLC38A3 HLA-DQA1 RFC1 ATL2 SNTG2 PEG3 BTD
TMEM176B SEPTIN4 PPP2R5C IRF5 TIFA OPLAH ST3GAL4 SLC1A6 STX1A GABBR1 TRADD DCLK1 BARD1 AOC1 LUM NINJ1 ISG20 RIF1 NID2 CST6 NOG SULF1 DMAC2L PDCD5 FZD4
LAMP1 EI24 LMO7 SLCO3A1 PNPLA3 S100A4 STK16 PNPLA5 NEFM SOX4 PDGFB NTRK2 XPC COL5A2 WIPI1 HCK GAB1 RORC LRRFIP1 MMUT NFE2L1 ALDH9A1 SCHIP1 RGS8 TOB2
MACROH2A1 ARMCX3 PURA GPRC5C BORA COQ3 IFNAR2 SMOC1 ATP5MG TNFSF11 IL12A PEBP1 HPX MX1 CSK ISLR MAT2B RDH16 BHMT2 SUSD4 RCBTB1 PRKAG1 RAB43 SIN3A AIMP2
DES ITGA7 PRIM2 GART CTTN RHEB FBLN2 CDKN2D TCF7L2 PPBP IMPA2 CCS CAMK2B TFAM HMGA2 TSC2 TIPARP ZFHX4 DARS1 HLTF PDGFRL ABCD2 CAPZB MYO1D TUSC3
EHD3 CD200 PEMT SLC35D1 GRHPR CMA1 PHF20L1 PDGFRA SERPINB9 GARS1 HDAC5 NR2F6 SP3 BMP1 CRK COL8A1 UQCRC2 FCGR2A MSX1 ADAM17 GEM ADD3 SOCS7 CASKIN1 BHLHA15
FZD3 SNTB1 HECTD1 PNPLA7 EAF1 FAHD1 BCOR IFI16 PHYHD1 SETD4 MCOLN1 TMT1B PPIL3 RAB38 TMEM106C RHOA BDKRB2 PLK3 TEK SLC17A6 ZFPM1 BCL6B DLG4 ST8SIA4 SRPRB
CORO2A EHD4 SCAMP1 RLIM ACSS2 H6PD RPA2 TSC1 DHRS2 EPS8 MEF2A PTPRK CLDN7 PSMC3IP DUSP8 EIF4E KNG1 NFAT5 SLC22A4 TAC1 SLC18A2 CD55 GLIPR1 CCN3 SCARB2
CARS1 STK39 LPCAT3 SSX2IP BMPER PCYT1A UAP1L1 EIF4EBP2 ITIH1 FCGRT EPS8L2 TENT5C GCAT DUSP3 ADAM15 USP10 APBA3 DNAJC21 RBKS XPNPEP2 SMPDL3B NARF ATG3 YIPF5 NCAM1
KIF1B AHNAK ABL1 SKP2 ACE TOMM40L CCDC120 CSNK2A2 IFNGR2 DKK1 GDNF F2RL1 MAFG LTB GRIN2B UOX KCNK5 EXOSC8 PELO MAPK8IP1 CHRNB1 LGR5 PTER LTBP4 FAM162A
DAD1 CD70 SH3BP5 KIF5B THBD ATP7A OPTN TG CXADR STAT5B RFC5 DDB2 CEBPG PLOD2 UBB FLNB KCNJ2 SLC22A12 SOCS1 LIAS COPS4 DNAJC15 PSMD5 ARHGAP45 MMP23B
PIGP OSBPL8 CD1D SAT2 SOCS6 FKBP8 SC5D KCNMA1 KLHL24 RSRC2 BEX3 RPA3 COMTD1 CD81 CDC27 PRDM2 SYNGR1 ZFAND5 BCAT2 PARP14 PLPP2 SFXN2 DCBLD2 KDELR2 MAL2
IL12RB1 IFRD2 FAM13A LAMB1 EEF1A1 TRIM2 KCNJ8 MTHFR CSF1 TSPAN17 ACAD10 IGDCC3 ACSM2A TMEM184B LGALSL RAB9A DNAI1 TP53I3 RGS3 DPYSL2 GRPEL1 IL2RB ATP1B3 KPNB1 H2AC6
CELF2 SLC25A10 PLN TTC23 CDC42EP5 FBXO31 WDR72 ATXN10 CLPTM1L MEIG1 SH3GL3 TTL PPP2R2D LEAP2 BCAM CLMN RFC2 NFYA SCN1A AADAC ATIC MYO1E RASSF4 HEXA NEU1

Gene set: Hepatomegaly
Abnormally increased size of the liver. (Human Phenotype Ontology, HP_0002240)
Link: http://ctdbase.org/detail.go?type=disease&acc=MESH:D006529
